Structure: distal medullary amacrine neuron vGlutDmnew1
Species: Drosophila melanogaster
Database: Alliance of Genome Resources curated wild-type expression
Description: Distal medullary amacrine neuron that branches extensively in medulla layers M1 to M4, with blob-like protrusions at the terminals. It is a glutamatergic neuron (Raghu and Borst, 2011).
Identifier: FBbt:00110095
Synonyms: vGlutDmnew1
Parent terms: is a distal medullary amacrine neuron; is a adult glutamatergic neuron

Genes expressed here (1):
- VGlut (Vesicular glutamate transporter): (adult stage, in situ reporter) PMID:21573163
